# FAR2

Organism: Homo sapiens
Source: miEAA, miRTarBase mature

microRNAs (18):
hsa-miR-371b-5p, hsa-miR-6715b-3p, hsa-miR-190a-3p, hsa-miR-4766-5p, hsa-miR-8063, hsa-miR-4698, hsa-miR-372-5p, hsa-miR-5011-5p, hsa-miR-935, hsa-miR-3924, hsa-miR-593-3p, hsa-miR-6818-3p, hsa-miR-373-5p, hsa-miR-6895-3p, hsa-miR-1277-5p, hsa-miR-616-5p, hsa-miR-6715a-3p, hsa-miR-371a-5p
